microRNA set: GOLGA5
Species: Homo sapiens
Database: miEAA, NPInter mature

microRNAs (3):
hsa-miR-33a-3p, hsa-miR-205-5p, hsa-miR-33b-3p
